# syndromic microphthalmia

Organism: Rattus norvegicus
Source: Rat Genome Database disease ontology annotations
Evidence codes: ISO sequence orthology

A microphthalmia that occurs as part of a syndrome that affects other organs and tissues in the body.

Genes annotated directly (7):
- Porcn (porcupine O-acyltransferase): ISO from ClinVar PMID:25741868
- Fat1 (FAT atypical cadherin 1): ISO from ClinVar PMID:25741868
- Tlk2 (tousled-like kinase 2): ISO from ClinVar PMID:25741868
- Hccs (holocytochrome c synthase): ISO from ClinVar PMID:31690835
- Med13l (mediator complex subunit 13L): ISO from ClinVar PMID:25741868
- Arhgef12 (Rho guanine nucleotide exchange factor 12): ISO from ClinVar PMID:25741868
- Pten (phosphatase and tensin homolog): ISO from ClinVar PMID:25741868

Further genes annotated to more specific terms (22):
- Rarb (retinoic acid receptor, beta)
- Smarca4 (SWI/SNF related BAF chromatin remodeling complex subunit ATPase 4)
- Bcor (BCL6 co-repressor)
- Sox2 (SRY-box transcription factor 2)
- Mab21l2 (mab-21 like 2)
- Bmp4 (bone morphogenetic protein 4)
- Vax1 (ventral anterior homeobox 1)
- Pax6 (paired box 6)
- Cox7b (cytochrome c oxidase subunit 7B)
- Elp4 (elongator acetyltransferase complex subunit 4)
- Hmgb3 (high mobility group box 3)
- Stra6 (signaling receptor and transporter of retinol STRA6)
- Otx2 (orthodenticle homeobox 2)
- Nr6a1 (nuclear receptor subfamily 6, group A, member 1)
- Sema3e (semaphorin 3E)
- Wnt7b (Wnt family member 7B)
- Rax (retina and anterior neural fold homeobox)
- Nhs (NHS actin remodeling regulator)
- Naa10 (N(alpha)-acetyltransferase 10, NatA catalytic subunit)
- Ndufb11 (NADH:ubiquinone oxidoreductase subunit B11)
- Six6 (SIX homeobox 6)
- Aldh1a3 (aldehyde dehydrogenase 1 family, member A3)

Identifier: DOID:0080636
Parent terms: is a microphthalmia
Child terms with annotated genes: syndromic microphthalmia 16 (1); syndromic microphthalmia 1 (2); syndromic microphthalmia 12 (1); syndromic microphthalmia 3 (2); syndromic microphthalmia 14 (1); syndromic microphthalmia 11 (1); syndromic microphthalmia 6 (1); syndromic microphthalmia 5 (6); syndromic microphthalmia 9 (6); linear skin defects with multiple congenital anomalies 1 (3); syndromic microphthalmia 2 (1); syndromic microphthalmia 13 (1)
